Organism: Homo sapiens
Source: Harmonizome dataset GO Biological Process Annotations 2023
Set type: biological process
Association: gene-biological process associations from curated gene annotations
Measurement: association by literature curation

Genes (12):
C5AR1, GPLD1, FPR2, C5AR2, CR1, FPR1, FPR3, C3AR1, GPR32P1, GPR32, CMKLR1, GPR33

Gene list: complement receptor mediated signaling pathway
A series of molecular signals generated as a consequence of a component of the complement pathway binding to a complement receptor. Such components include both whole complement proteins and fragments of complement proteins generated through the activity of the complement pathway. (Gene Ontology, GO_0002430)
Link: http://amigo.geneontology.org/amigo/term/GO_0002430
